# Infective vaginitis

Organism: Homo sapiens
Source: Enrichr library DisGeNET
Set type: genes associated with a disease
Resource: https://www.disgenet.org

Genes (17):
CCR5 CXCL1 CXCR2 DEFB4A DEFB4B ELK3 ELK4 FCGRT FUT2 IL6 ITIH4 LRRCC1 MBL2 PLB1 PSAP PTPRH SCLT1
